Cell type: T helper 1(Th1) cell, Brain, Glioma
Species: Homo sapiens
Database: CellMarker 2.0
Cell Ontology: CL:0000545
Papers: EVA1C Is a Potential Prognostic Biomarker and Correlated With Immune Infiltration Levels in WHO Grade II/III Glioma. Frontiers in immunology 2021 (PMID 34267752)
Tissue: Brain
Condition: Glioma

Marker genes (4):
- STAT1 (signal transducer and activator of transcription 1): experiment (PMID 34267752)
- STAT4 (signal transducer and activator of transcription 4): experiment (PMID 34267752)
- TBX21 (T-box transcription factor 21): experiment (PMID 34267752)
- TNF (tumor necrosis factor): experiment (PMID 34267752)
